Set: LINC01927
Species: Homo sapiens
Database: Enrichr library lncHUB lncRNA Co-Expression
Set type: genes whose expression correlates most with the named gene across public RNA-seq samples
Resource: https://amp.pharm.mssm.edu/lnchub/

Genes (100):
TEKT4 C11orf16 LRRC18 SAMD15 KLHDC9 DNAAF4 MORN2 STX18 LRRC71 SAXO4 FANK1 CFAP161 CFAP99 DYNLRB2 CFAP53 PIERCE1 RSPH1 LRRC46 WDR38 GAS2L2 CAPSL CFAP144 PPIL6 FOXJ1 UBXN10
CLXN CFAP107 ELP3 EYA2 RIBC1 CFAP45 CFAP299 CAPS CIBAR2 DNAI1 C11orf97 ARMC3 CCDC157 ROPN1L CFAP90 LRRC43 C21orf58 TEKT2 DRC1 OSCP1 MORN5 DNAAF3 C6orf118 DRC2 ELAPOR1
SLC25A35 DYDC1 CFAP65 AKAP14 RSPH4A CIMAP3 TMEM9 NPHP1 CBY1 TMEM231 SPATA17 DNAI4 CIMIP1 ZMYND10 MDH1B SOX17 WFDC2 WDR93 PIERCE2 H3-3A DNAAF1 ODAD1 SPEF1 CFAP184 CFAP263
ERICH2 VWA3A CFAP77 ENO4 CFAP210 AK8 DNAAF6 ASRGL1 ZNF516 CCNO CCDC170 CFAP276 TUBA4B TEKT1 ANKRD66 NME5 SPA17 CFAP206 STOML3 CDHR4 DNAAF8 SPMIP6 DNALI1 LRRC23 CCDC40
